# chloride transmembrane transporter activity (GO:0015108)

Organism: Rattus norvegicus
Source: miEAA, GO Annotations indirect mature

microRNAs (1):
rno-miR-92a-3p
